Transcription factor: NKX26
Species: Homo sapiens
Database: ChEA3, ARCHS4 co-expression library
Content: the 300 genes whose expression follows the factor's most closely across public RNA-seq samples

Co-expressed genes (300):
NKX2-5, MYH6, GJA3, MYL7, AK4P4, DOK4, TBX20, MYL4, HCN4, MKNK2P1, MMP15, LRRN4, TNNT2, EMC10, ALPK2, FBN2, MYBPC3, KIF26B, OBSL1, UNC45B, GATA4, FHOD3, PKP2, COL18A1, TNNI1,
SMAD6, COL22A1, GATA5, HSPB7, IRX4, PALM2AKAP2, NID2, MYL3, ANKRD63, MYOCD, NEBL, JPH2, LAMB2, H2AB3, WNT2, SMYD1, POPDC2, FLNC, SNTA1, CTAG1B, DPP3P2, DACT1, MYL9, CTAG1A, WNT5B,
BAMBI, LBH, CGNL1, LRRC10, TPM1, TBX5, LTBP1, SCARF2, EFEMP2, RXRG, CHRM2, SERPINH1, TECRL, FHL2, SLC8A1, PFKP, LOXL1, FOXD1, MGAT2P2, FKBP10, PLN, RBM24, BMP2, ANXA6, XPO4,
SYDE1, CCDC141, TSPAN9, COL6A2, TNNC1, SPEG, BMP5, ADAMTSL1, COL6A1, MXRA8, PFN1P9, RCN3, TAFA4, POPDC1, GREM1, SPHKAP, UNC5B, MRC2, ACTN2, GPC1, SLIT3, YWHAEP3, MFGE8, FSTL1, GAS6,
OR6C68, COL4A5, CNN1, XIRP1, HAND2, NPPB, BMPER, DGKZP1, LOXL2, MYO18B, ADGRA2, CAVIN1, EVA1B, CORIN, PDK1, MYOM1, SMAD7, USP17L3, ACTC1, SYNPO2L, SMTNL2, RYR2, GATA6, SIPA1L2, PRRX2,
TRIM55, COL1A1, PPP1R12B, VEGFC, TAGLN, VASN, LRRC15, NANOGP5, FN1, CTNNA3, MASP1, EPHB3, FILIP1, PXDN, ENTREP1, CKAP4, COL5A1, PDLIM5, COL4A2, ITGA11, LOX, MICAL2, HRC, FZD2, COL1A2,
SLC12A4, IL11, TRAM2, PTK7, SH3PXD2A, ALPK3, MXRA7, LAMC1, CD248, TEAD3, ARHGAP42, DAPK3, CSRP3, FRMD6, TTN, ITGB1BP2, LDB3, OBSCN, PRSS42P, COL4A6, CLIC4, MGAT2P1, SMPX, PPFIA4, ACTN1,
DKK3, COL12A1, NEK7, BCAR1, TUBB6, GPRIN3, RAB43P1, EMILIN1, ZBTB49, MYO18A, PANK4, CHPF, HDAC5, LZTS2, CACNA1C, TBKBP1, MYLK3, LTBP2, SIX5, FBN1, GPSM1, DRAP1, TGFB2, PRSS36, KLRB1,
AMOTL2, EXTL3, CORO6, H2AB2, SORBS2, MEGF8, IGFBP3, ATP2B4, FAM90A9, EHD2, CREB3L1, PLOD1, ADCY6, P3H3, PTH1R, ATP10A, TPM2, CRIP2, EXT1, NUDT4, COL6A3, ARHGEF17, NFATC4, NDST1, TWIST2,
SH3BP4, MAPKAP1, EVC, NIBAN2, GPR176, COL13A1, FREM2, TGFBI, ATP2A2, KLHL14, ABL1, B4GALNT3, MYO1C, CALU, CD151, HDLBP, ADAMTS19, SCN5A, JCAD, ADAMTS12, OR4B1, PARVA, PLEKHA7, ASB2, TSPAN4,
KANK2, ITGBL1, COL2A1, MMP2, MARCHF4, DAG1, PCOLCE, CCDC183, CDH2, SH3GL1, IRX3, KIRREL1, CHPF2, DMPK, FSCN1, MMP14, ITGB1, FBLN2, ADPRHL1, INPPL1, ADGRB2, KIF13A, SVIL, PLXNA1, MRGPRF,
LAMA2, KIF7, SP140L, ERF, TIMP2, PPP2R3B, PDLIM7, NCKAP5L, NT5E, KRABD5, WDR1, RTL8C, TNFRSF12A, ANKRD1, DCHS1, RBM20, APCDD1L, PDGFRB, COL16A1, MBTPS2, DGKI, MEF2A, TMEM119, MIB2, DBN1
